POU1F1 (POU class 1 homeobox 1)
Homo sapiens, ChEA3 tissue library, skin

Content: genes co-expressed with the factor in samples of this tissue

Co-expressed genes (300):
CYCSP52, RPS3AP2, MZT1P2, AKR1C6P, RP3-435K13.1, RP11-511B7.1, CRYBA1, C19orf38, HYDIN2, DPYD, UPK1A, FAM238A, RP4-736I12.1, H3P41, RP11-21C4.4, MYL6P4, RCVRN, PJVK, RP11-354B3.1, RP11-462B18.3, RP5-1142J19.2, TEX12, RASGEF1B, RP11-77G22.2, RP11-144C15.1,
OMD, RP11-467H10.1, TPT1P8, AHCYP4, RP11-745I13.1, MPZL3, PRPS1P2, AC104304.4, SDR9C7, ACTR3BP4, NWD2, MYCT1, RP11-728L1.1, RSU1P3, ZC3H14, PTF1A, FDX1, OR14I1, TPPP2, TPI1P2, AP000925.2, GLTP, RPS7P7, RP11-365F18.1, AF277315.13,
ARNT, AC083862.6, VN1R69P, CNTD1, DEFB1, PHYHIPL, OTUD1, OR7E28P, RP11-344N17.12, STMN1P1, ELOVL7, RP11-203I16.7, COIL, ALG1L15P, MEAF6, RP11-118B18.3, GSX2, RP11-79E3.1, SLC9B1, AADACL2, ZBTB43, ELMOD1, SLC19A2, TPRKBP1, PPP4R3A,
ZNF711, AC025335.1, ZBTB34, THAP12P3, SLAIN2, YTHDC1, GTF2A1, ARHGEF35, CCDC152, FBXO3, KRT23, TMPRSS11F, CLDN8, KLRF2, BTC, GATM, XKRX, SIRT1, MAF, OARD1, TTBK2, YPEL2, PLEKHF2, PELI1, ID4,
SIAH1, RCBTB2P1, TAF4B, PEX13, MAT2B, RPEP2, BCL11B, TNRC18P1, OR9N1P, PCMTD1, GCH1, LRRC28, SREK1IP1, RP11-30P6.1, RP11-1109M24.7, RP11-569G9.7, FEM1C, AP000322.53, CH507-396I9.3, ANKRD29, ZNF273, RP11-1060J15.3, PARD6B, TRA2A, RMND5A,
MAGT1, CPEB2, INSM2, PHF10, RNF149, ARAP2, HOPX, HAL, CLCN3, NDFIP2, BCL11A, CTD-2179L22.1, LRRC1, CLDN16, PTGFR, ZFAND6, FAM135A, RLIG1, ACTR3BP5, MAFB, RP11-824M15.3, REST, BTBD16, SMIM14, YOD1,
SLC28A3, CDX4, PANK1, NAB1, SYCN, CLDN23, P2RY1, ZPBP2, FOXQ1, RP11-464D20.2, NPTN, CD1E, UBTD2, FBXW7, ETV3, USP6, AC091813.2, CPEB3, BPIFC, ZC2HC1A, ZNF596, NECTIN4, TADA1, NMNAT3, C7orf57,
HNRNPA1P27, C5orf46, TMPRSS11GP, RP11-35D5.4, CH507-9B2.9, NDUFA5, POLR2M, CD9, HOOK1, IER3IP1, PRRC1, KIF21A, ANKRD46, ELL, PDCD4, CD1A, VPS4B, HIPK1, RPS12P24, PTEN, NPY1R, CTD-2290C23.1, AP1AR, AL161905.1, GABARAPL2,
RAB14, PLEKHA1, ATF1, RYBP, NAP1L2, GIPC2, OVOL1, AFTPH, AP000568.2, RAB11A, FGF23, RPL17P45, CLINT1, AXIN2, RTN1, RP11-142C4.4, SORD, ZRANB2, TMTC4, OCLN, MPP7, WDSUB1, OTUD7A, XK, RPL36AP43,
MBTD1, TRIL, REEP1, ANGPTL5, PPP1R2, RAB4A, GRHL2, WIF1, NIPAL1, C11orf71, TCP11L2, ARLN, C1orf210, CDK20, GRAMD1C, GNAI1, TSPAN13, N4BP2L1, SPAG16, CLEC2A, ZC3H11A, TUSC1, RUNDC3B, RP1-89D4.1, KMT2E,
H3-3A, SATB1, MARK2P8, RAB1A, PCF11, LL0XNC01-131B10.2, H3-3B, ARHGAP12, KLF5, NHLH2, ANKRD30BP3, RAB18, YTHDF1, GPBP1L1, MAP4K5, TUFT1, SLC22A5, SHLD1, TRIT1, RAB6A, FAM25BP, TSPAN8, ZPR1, ITPRID2, RNF11,
TPRG1, CDC37L1, GS1-304P7.1, MYO6, ARGLU1, SPAG1, SMIM13, CCL15-CCL14, DEFB103A, SLC31A2, TPT1P14, AL928654.7, SNX16, PDCL2, MOV10L1, PLA2G4D, CENPP, FEM1B, CARD18, ENDOU, RP11-1134I14.2, GALNT1, CSTA, MTHFD2L, PIGM
